Organism: Mus musculus
Source: PathWhiz, Enrichment Map gene sets
Note: members projected from human orthologs

Genes (2):
- Cth (cystathionine gamma lyase)
- Cbs (cystathionine beta-synthase)

Pathway: Homocystinuria, Cystathionine beta-Synthase Deficiency
Identifier: PW000491
